GO term: ferric-chelate reductase (NADPH) activity
Species: Xenopus tropicalis
Database: Gene Ontology annotations
Description: Catalysis of the reaction: 2 a Fe(II)-siderophore + NADP+ + H+ = 2 a Fe(III)-siderophore + NADPH.
Identifier: GO:0052851
Synonyms: ferric reductase, NADPH-dependent activity
Parent terms: is a ferric-chelate reductase activity
Aspect: molecular function
Evidence codes: IBA biological aspect of ancestor; IEA electronic annotation

Genes annotated directly (4):
- grm2 (glutamate receptor, metabotropic 2): enables, IBA
- steap3 (STEAP3 metalloreductase): enables, IBA
- steap4 (STEAP4 metalloreductase, gene 1): enables, IEA; IBA
- steap4.2 (STEAP4 metalloreductase, gene 2): enables, IBA
